Compounds and their targets, DrugCentral
Organism: Ovis aries

acetylsalicylic acid: Prostaglandin G/H synthase 1 (PTGS1; pIC50 6.52; enzyme)
acetylsalicylic acid: Prostaglandin G/H synthase 2 (PTGS2; pIC50 5.62; enzyme)
carprofen: Prostaglandin G/H synthase 1 (PTGS1; pIC50 4.89; enzyme)
celecoxib: Cytochrome c oxidase subunit 1 (MT-CO1; pIC50 4.61; enzyme)
celecoxib: Cytochrome c oxidase subunit 2 (MT-CO2; pIC50 7.22; enzyme)
celecoxib: Prostaglandin G/H synthase 1 (PTGS1; pIC50 8.43; enzyme)
celecoxib: Prostaglandin G/H synthase 2 (PTGS2; pIC50 7.4; enzyme)
cianidanol: Prostaglandin G/H synthase 1 (PTGS1; pKd 4.39; enzyme)
dexibuprofen: Prostaglandin G/H synthase 1 (PTGS1; pIC50 5.83; enzyme)
dexibuprofen: Prostaglandin G/H synthase 2 (PTGS2; pIC50 5.82; enzyme)
diclofenac: Prostaglandin G/H synthase 1 (PTGS1; pIC50 7.17; enzyme)
diclofenac: Prostaglandin G/H synthase 2 (PTGS2; pIC50 7.22; enzyme)
doconexent: Prostaglandin G/H synthase 2 (PTGS2; pIC50 5.01; enzyme)
eicosapentaenoic acid: Prostaglandin G/H synthase 2 (PTGS2; pIC50 5.15; enzyme)
etoricoxib: Prostaglandin G/H synthase 2 (PTGS2; pIC50 6.64; enzyme)
etoricoxib: Prostaglandin G/H synthase 2 (PTGS2; pIC50 6.64; enzyme)
fenbufen: Prostaglandin G/H synthase 1 (PTGS1; pIC50 5.41; enzyme)
fenbufen: Prostaglandin G/H synthase 2 (PTGS2; pIC50 5.09; enzyme)
fenoprofen: Prostaglandin G/H synthase 2 (PTGS2; pIC50 4.58; enzyme)
flufenamic acid: Prostaglandin G/H synthase 1 (PTGS1; pIC50 4.85; enzyme)
flurbiprofen: Prostaglandin G/H synthase 1 (PTGS1; pKi 6; enzyme)
ibuprofen: Prostaglandin G/H synthase 1 (PTGS1; pKi 5.05; enzyme)
ibuprofen: Prostaglandin G/H synthase 2 (PTGS2; pKi 5.05; enzyme)
indomethacin: Prostaglandin G/H synthase (cyclooxygenase) (PTGS1|PTGS2; pIC50 6.82; enzyme)
indomethacin: Prostaglandin G/H synthase 1 (PTGS1; pKi 5.1; enzyme)
indomethacin: Prostaglandin G/H synthase 2 (PTGS2; pIC50 6.47; enzyme)
ketoprofen: Prostaglandin G/H synthase 1 (PTGS1; pIC50 6.1; enzyme)
ketoprofen: Prostaglandin G/H synthase 2 (PTGS2; pIC50 6.75; enzyme)
linoleic acid: Prostaglandin G/H synthase 2 (PTGS2; pIC50 4.03; enzyme)
linolenic acid: Prostaglandin G/H synthase 2 (PTGS2; pIC50 4.92; enzyme)
meclofenamic acid: Prostaglandin G/H synthase 1 (PTGS1; pIC50 7.3; enzyme)
meloxicam: Prostaglandin G/H synthase 1 (PTGS1; pIC50 6; enzyme)
meloxicam: Prostaglandin G/H synthase 2 (PTGS2; pIC50 5.86; enzyme)
mesalazine: Prostaglandin G/H synthase 1 (PTGS1; pIC50 5.11; enzyme)
mesalazine: Prostaglandin G/H synthase 1 (PTGS1; pIC50 5.11; enzyme)
metiazinic acid: Prostaglandin G/H synthase 2 (PTGS2; pIC50 4.98; enzyme)
mofezolac: Prostaglandin G/H synthase 1 (PTGS1; pIC50 8.85; enzyme)
mofezolac: Prostaglandin G/H synthase 2 (PTGS2; pIC50 6.36; enzyme)
naproxen: Prostaglandin G/H synthase 1 (PTGS1; pIC50 6.74; enzyme)
naproxen: Prostaglandin G/H synthase 2 (PTGS2; pIC50 5.47; enzyme)
